spermatogenic failure 83
Caenorhabditis elegans, Alliance of Genome Resources disease annotations

A spermatogenic failure characterized by asthenozoospermia and multiple flagella morphological defects due to loss in the inner dynein arms that has material basis in homozygous mutation in the DNALI1 gene on chromosome 1p34.3.

Identifier: DOID:0070582
Synonyms: SPGF83
Parent terms: is a autosomal recessive disease; is a spermatogenic failure; is a Asthenozoospermia
Evidence codes: IEA electronic annotation

Associated genes (1):
- dyla-1 (DYnein Light chain, Axonemal p28 type): implicated via orthology, IEA based on DNALI1 (Hsa)
